Organism: Mus musculus
Source: TFLink, small-scale evidence

Targets (6):
- Arx (aristaless related homeobox): inferred by curator [TRRUST]; PMID 29087512, 15682394
- Pagr1a (PAXIP1 associated glutamate rich protein 1A): inferred by curator [TRRUST]; PMID 29087512, 21098571
- Nrp2 (neuropilin 2): inferred by curator [TRRUST]; PMID 29087512, 17259176
- Dlx6 (distal-less homeobox 6): inferred by curator [TRRUST]; PMID 29087512, 14769946
- Amelx (amelogenin, X-linked): inferred by curator [TRRUST]; PMID 21504905, 29087512
- Foxj1 (forkhead box J1): inferred by curator [TRRUST]; PMID 21504905, 29087512

Transcription factor: Dlx2 (distal-less homeobox 2)
